# CDH4 35650610 ChIP-Seq mESC Mouse Stem Autism

Organism: Mus musculus
Source: Enrichr library ChEA 2022
Set type: target genes near binding peaks of a transcription factor in ChIP experiments
Resource: https://maayanlab.cloud/chea3/

Genes (774):
Aard, Abcc5, Abcf1, Abhd17b, Ablim2, Abr, Acadm, Acap2, Ccr9, Acoxl, Acp6, Acsl5, Actrt2, Acy3, Adam29, Adamts10, Adamtsl1, Add3, Adgrd1, Adgrl2, Adra2a, Agap1, Agk, Ago3, Agps,
Ahctf1, Ahcyl2, Ak2, Alg12, Alpi, Ampd3, Amz1, Ank2, Ankrd29, Ap5b1, Aqp11, Aqp9, Arf1, Arfgap3, Arhgap44, Arhgef1, Arid1b, Arl1, Arl15, Armh3, Arpc5, Arrdc5, As3mt, Asah1, Asap2,
Asb18, Asgr1, Atf2, Atl2, Atp11b, Atp13a3, Atp1a1, Auts2, Avl9, B2m, B3gat2, B4galt5, Bag1, Basp1, Bcl2l1, Bcl7b, Bcr, Bet1, Bicral, Bmp7, Bmpr2, Bnip3l, Borcs5, Borcs6, Brd2,
Brd3, Brd3os, Brms1l, Btaf1, Btn1a1, Btrc, C2cd3, C2cd4c, Cachd1, Hpca, Cacna2d2, Cactin, Camk2g, Camk2n1, Capzb, Carmil3, Castor2, Cbx8, Ccdc167, Ccdc38, Ccdc40, Ccdc43, Ccdc59, Ccdc6, Ccdc81,
Ccnd3, Ccndbp1, Cct6b, Cd2, Cd248, Cd2ap, Cd47, Cd6, Cd8a, Cdc20b, Cdc42ep1, Cdc42ep4, Cdc45, Cdc50a, Cdk17, Cdkl4, Cdrt4, Cdx1, Cenpv, Cep170b, Cerk, Chic1, Chic2, Chid1, Chmp4c,
Chrd, Chrnb3, Chst7, Chst8, Cib1, Cic, Cipc, Clasp2, Clip4, Cln5, Cnn3, Cnot2, Cntfr, Coch, Col5a1, Colec12, Cox5b, Cpn2, Cpne5, Cpsf4l, Cpsf7, Crtac1, Csnk1a1, Csnk2a1, Csnk2a2,
Cul7, Cuta, Cutc, Cyb5r2, Cyp2r1, Cyth2, Dact2, Dagla, Dapp1, Dctpp1, Ddb1, Ddx1, Dedd2, Degs2, Dennd4c, Dennd5b, Dhrs4, Dhrs7, Dhx57, Dhx9, Dmc1, Dnajc4, Dnm2, Dok5, Dpf2,
Dsp, Dtnb, Dusp10, Dusp3, Dusp6, Dusp9, Eapp, Edem1, Eed, Eef1a1, Efr3b, Egln2, Egr1, Ehd1, Eif2b4, Eif3m, Eif5, Elfn1, Ell, Elmod3, Elp3, Emc2, Emid1, Enah, Engase,
Entpd7, Ep300, Epha2, Ephb6, Epn2, Eps8, Etv2, Etv4, Exosc1, Eya2, Fabp5, Faim2, Fam114a2, Fam131a, Fam13b, Fam13c, Fam20b, Fam222a, Fam228b, Fam43a, Farp2, Fbln1, Fbxo36, Fbxo5, Ffar2,
Ffar4, Fgd2, Filip1l, Fiz1, Fos, Foxi3, Foxp4, Frk, Fry, Fuca2, Fxr2, Fyco1, G2e3, Gabra5, Gadd45g, Gar1, Gbx2, Gdap1, Gdpd5, Ggt6, Ghitm, Gins2, Glis2, Glra1, Gls2,
Gmpr, Gna14, Gnb1, Gnpat, Gnpnat1, Golga5, Gopc, Gphn, Gpn3, Gpr143, Gpr22, Gpx1, Gpx5, Grifin, Grk2, Grm4, Gsto1, Gtf2ird1, Gtf3c3, Guf1, Guk1, Gxylt1, Gzmk, H2ac12, H2az1,
Ppox, Hells, Hes1, Hey1, Hibadh, Hilpda, Hmcn1, Hnrnph1, Homer2, Homez, Hoxa9, Hps6, Hpse2, Hs3st3b1, Hs6st1, Hspa1b, Hspbp1, Hspd1, Hspe1, Hsph1, Ids, Ift57, Igsf9b, Il17rd, Ilf3,
Impa1, Impact, Impg2, Inhbc, Ipo8, Iqce, Itgb1bp1, Itm2a, Itpr3, Itprip, Ivd, Ivns1abp, Jarid2, Kansl1l, Kat6b, Katnal1, Kcmf1, Kcnk5, Kcnk6, Kcnma1, Kcnq1, Kcns3, Kctd20, Kdm2a, Kdm4b,
Keap1, Kif13a, Kif13b, Kif20b, Kifc1, Kl, Klf13, Klf8, Klhdc7a, Klhl9, Mafa, Kpna4, Krt8, L3mbtl2, Lamb1, Larp1, Lbh, Lclat1, Lcor, Ldhal6b, Lef1, Lemd2, Lemd3, Lfng, Lgals12,
Lgr5, Lhfpl2, Limk1, Limk2, Litaf, Lmbrd1, Lmnb1, Lrch1, Lrp1, Lrp2, Lrrc15, Lrriq4, Lrrk1, Lsm11, Ltbp1, Ly86, Lyn, Fez1, Macf1, Macrod1, Magohb, Manbal, Map2k2, Map3k12, Mapk15,
Mapk8ip2, Marf1, Maz, Mb21d2, Mcf2l, Mctp2, Mcts2, Mdga1, Mdp1, Mea1, Med13l, Meis1, Men1, Mep1b, Mettl9, Mgrn1, Miip, Mmut, Mog, Morf4l1, Mrpl1, Mrpl11, Mrpl22, Mrpl39, Mrpl42,
Mrps24, Mta2, Mtf2, Mtfr1, Mtus2, Mxi1, Mybl2, Mybpc2, Mycn, Myh13, Myh14, Mymx, Myot, Myrf, Nab1, Nab2, Naga, Ncf2, Ncoa2, Ncoa7, Ndfip2, Ndufa12, Ndufb5, Nectin2, Nefl,
Nelfa, Neu1, Neurog2, Nrf1, Nfil3, Nhsl1, Niban2, Nin, Nipa1, Nipal2, Nit2, Nmbr, Nmnat2, Nmrk1, Nol4l, Nosip, Npas1, Npas2, Npm1, Sf1, Nrp2, Nrsn2, Nrxn2, Nt5c2, Ntng2,
Nucb2, Nudt13, Nudt15, Nudt4, Nufip1, Nup153, Nxph3, Oaz1, Odad1, Ogdh, Ola1, Opa1, Osbp2, Osbpl1a, Oxr1, P4ha3, Pabpc4l, Pacs2, Palld, Pan3, Pag1, Pask, Patl2, Pax2, Pax9,
Pbx2, Pcdh9, Pcgf5, Pcmt1, Pcnx3, Pdcd1, Pde4a, Pde4c, Pde6a, Pds5b, Pemt, Pgbd5, Pgm3, Pibf1, Pik3r1, Pisd, Pitpnc1, Pitx2, Pitx3, Pak1, Pla2g4e, Pla2g7, Plagl1, Plec, Plekhb1,
Plekhg5, Plxnb2, Pmepa1, Pnma2, Podxl2, Pold2, Pom121, Pomt1, Pop7, Pou4f1, Ppfibp2, Ppia, Ppp1r13b, Ppp1r18, Ppp1r9a, Ppp2r1a, Ppp2r5c, Ppp2r5d, Ppp6r3, Prcd, Prex1, Prmt8, Prpf19, Prph, Prr18,
Prune2, Prxl2c, Psma1, Psma6, Psmb1, Ptk7, Ptpn3, Pxdn, Pmp22, Pygm, Qpct, Qrsl1, Rab11b, Rab12, Rab4b, Raly, Rap1gap2, Rarg, Rbfox2, Rbfox3, Rbm20, Rbm4, Rbm48, Rbms3, Rbmx2,
Rc3h2, Rex1bd, Rfc2, Rfk, Rfx2, Rgl1, Rgs10, Rgs8, Rheb, Rhog, Rims1, Rmi2, Rnasel, Rnf112, Rnf168, Rnf187, Rnf2, Rnf217, Rnf34, Rnf7, Rpa1, Rpgrip1, Rpl13a, Rpl21, Rprm,
Rps13, Rps24, Rps6ka5, Rragb, Rras, Rrp36, Rxfp2, Rxra, Sack1g, Sarnp, Saxo6, Scaf1, Scgn, Sdhaf1, Sec14l5, Sec61g, Selenot, Septin1, Septin9, Sfi1, Sfmbt2, Sfr1, Sfxn3, Spp1, Sharpin,
Shprh, Shroom3, Sipa1l2, Sipa1l3, Ska1, Skap2, Slc17a9, Slc22a12, Slc22a23, Slc22a8, Slc25a19, Slc27a1, Slc29a2, Slc30a6, Slc31a1, Slc35b4, Slc35g1, Slc38a7, Slc39a11, Slc39a3, Slc40a1, Slc4a1ap, Slc4a3, Slc68a1, Slc6a4,
Slc8a3, Smarca5, Smco2, Smim40, Smyd3, Snrpa, Sntg1, Snx2, Snx6, Socs3, Sorbs1, Sos2, Sox10, Sox17, Sp7, Spag9, Sparc, Spata13, Spats2l, Spdef, Specc1, Specc1l, Spen, Spidr, Spock1,
Spry2, Spryd4, Srebf1, Srl, Srsf6, Srsf7, Ssh2, Ssu72, St6galnac2, Stac3, Stard13, Stard4, Stim1, Stip1, Stk25, Stn1, Stxbp1, Stxbp6, Surf1, Susd2, Swi5, Synpo2, Syt12, Syt7, Tab2,
Taf1a, Tagap, Tagln2, Taok2, Tapbp, Tarbp2, Tbc1d22b, Tbc1d30, Tbrg4, Tcf19, Tcf20, Tcf7l2, Tcim, Tcp1, Tdrd1, Tecpr2, Tenm4, Tert, Tex261, Tex50, Tfb2m, Tfg, Thsd7a, Tiam1, Timm10b,
Timm13, Tle4, Tmc8, Tmed1, Tmem134, Tmem177, Tmem220, Tmem230, Tmem63b, Tmprss12, Tmprss6, Tmsb10, Tnfaip8l1, Tnks2, Tnrc18, Tnrc6c, Tns3, Top1, Tor1a, Tor2a, Tor4a, Lcp1, Tprn, Trappc9, Trim71,
Trim8, Triml1, Trmo, Trpm3, Tsen15, Tshr, Tshz2, Ttc39b, Ttll6, Tug1, Ubiad1, Ubtd2, Ucp2, Unc5cl, Upf2, Upp1, Usp36, Usp7, Uvrag, Vac14, Vcl, Vps33b, Vps8, Vrk2, Vti1a,
Wasl, Wdr1, Wdr11, Wdr33, Wdr35, Wdr5, Wipf2, Wscd1, Xkr7, Ybx3, Yif1b, Zbed4, Zbtb32, Zbtb9, Zdbf2, Zfp14, Zfp36l1, Zfp57, Zfp82, Zfyve27, Zmat4, Zmym3, Znrf3, Zscan21

Study: PMID:35650610
